intermittent explosive disorder
Homo sapiens, Alliance of Genome Resources disease annotations

An impulse control disorder that involves the episodic inability to control violent impulses with a disproportionate degree of aggressiveness.

Identifier: DOID:12401
Synonyms: explosive personality disorder
Parent terms: is a impulse control disorder
Evidence codes: IAGP association of genotype and phenotype

Associated genes (1):
- COMT (catechol-O-methyltransferase): implicated, IAGP PMID:11204347
